Organism: Drosophila melanogaster
Source: Gene Ontology annotations
Aspect: biological process
Evidence codes: IDA direct assay; IGI genetic interaction; IMP mutant phenotype

Genes annotated directly (10):
- Aatf (Apoptosis antagonizing transcription factor): involved in, IMP PMID:23450845
- Dredd (Death related ced-3/Nedd2-like caspase): involved in, IMP PMID:19046341
- fkh (fork head): involved in, IDA PMID:17339378
- gce (germ cell-expressed bHLH-PAS): involved in, IGI with Met PMID:21968404
- HUWE1 (HECT, UBA and WWE domain containing E3 ubiquitin protein ligase 1): acts upstream of, IGI with egr PMID:30261639
- Met (Methoprene-tolerant): involved in, IGI with gce PMID:21968404
- mir-14 (mir-14 stem loop): involved in, IGI with hid, rpr, grim, Dronc PMID:12725740; IMP PMID:12725740
- Pink1 (PTEN-induced putative kinase 1): involved in, IMP PMID:16938835
- pont (pontin): acts upstream of, IGI with egr PMID:30062057
- puc (puckered): acts upstream of, IGI with egr PMID:12176339; IGI with egr PMID:19223855; IGI with egr PMID:25874673; IGI with egr PMID:30062057; 1 more

Further genes annotated to more specific terms (127):
- Ack (Activated Cdc42 kinase)
- Akt (Akt kinase)
- alpha4GT1 (alpha1,4-galactosyltransferase 1)
- Apc (APC-like)
- Atg7 (Autophagy-related 7)
- BI-1 (Bax Inhibitor-1)
- Bruce (BIR repeat containing ubiquitin-conjugating enzyme)
- Buffy (buffy)
- bun (bunched)
- CaMKII (Calcium/calmodulin-dependent protein kinase II)
- cass (cassowary)
- CG10257 (uncharacterized protein)
- CG15456 (uncharacterized protein)
- CG15547 (uncharacterized protein)
- CG17019 (uncharacterized protein)
- CG1791 (uncharacterized protein)
- CG2076 (uncharacterized protein)
- CG31832 (uncharacterized protein)
- CG41520 (uncharacterized protein)
- CG4230 (uncharacterized protein)
- CG4238 (uncharacterized protein)
- CG7546 (uncharacterized protein)
- CG9593 (uncharacterized protein)
- CG9922 (uncharacterized protein)
- CIAPIN1 (Cytokine induced apoptosis inhibitor 1)
- Clk (Clock)
- Corp (Companion of reaper)
- Cul1 (Cullin 1)
- dco (discs overgrown)
- Debcl (Death executioner Bcl-2)
- Det (Deterin)
- Diap1 (Death-associated inhibitor of apoptosis 1)
- Diap2 (Death-associated inhibitor of apoptosis 2)
- dmt (dalmatian)
- Drep1 (DNA fragmentation factor-related protein 1)
- DUBAI (Deubiquitinating apoptotic inhibitor)
- Duox (Dual oxidase)
- E2f2 (E2F transcription factor 2)
- ebi (ebi)
- Egfr (Epidermal growth factor receptor)
- en (engrailed)
- futsch (futsch)
- fzy (fizzy)
- Galphaq (G protein alpha subunit q)
- GlcT (Glucosylceramide synthase)
- Hand (hand)
- HDAC3 (Histone deacetylase 3)
- hpo (hippo)
- Idgf2 (Imaginal disc growth factor 2)
- JMJD6 (Jumonji domain containing 6)
- Lamtor5 (Late endosomal/lysosomal adaptor, MAPK and MTOR activator 5)
- Lfg (Lifeguard)
- lin-52 (lin-52)
- Lrrk (Leucine-rich repeat kinase)
- MAGE (MAGE)
- Mcm10 (Minichromosome maintenance 10)
- Mics1 (Mitochondrial morphology and cristae structure 1)
- mir-11 (mir-11 stem loop)
- mir-13a (mir-13a stem loop)
- mir-13b-1 (mir-13b-1 stem loop)
- mir-13b-2 (mir-13b-2 stem loop)
- mir-263b (mir-263b stem loop)
- mir-278 (mir-278 stem loop)
- mir-2a-1 (mir-2a-1 stem loop)
- mir-2a-2 (mir-2a-2 stem loop)
- mir-2b-1 (mir-2b-1 stem loop)
- mir-2b-2 (mir-2b-2 stem loop)
- mir-2c (mir-2c stem loop)
- mir-308 (mir-308 stem loop)
- mir-6-1 (mir-6-1 stem loop)
- mir-6-2 (mir-6-2 stem loop)
- mir-6-3 (mir-6-3 stem loop)
- mir-ban (bantam)
- mir-bft (bereft)
- msk (moleskin)
- mTor (mechanistic Target of rapamycin)
- Naa20A (N(alpha)-acetyltransferase 20 A)
- Naa35 (N(alpha)-acetyltransferase 35)
- Naam (Nicotinamide amidase)
- nanos (nanos)
- Nf-YB (Nuclear factor Y-box B)
- ninaE (neither inactivation nor afterpotential E)
- Nmda1 (N-methyl-D-aspartate receptor-associated protein)
- nmdyn-D6 (nmdyn-D6)
- norpA (no receptor potential A)
- NT1 (Neurotrophin 1)
- Opa1 (Optic atrophy 1)
- pcm (pacman)
- Pdk1 (Phosphoinositide-dependent kinase 1)
- pix (pixie)
- pnt (pointed)
- porin (porin)
- POSH (Plenty of SH3s)
- Prx3 (Peroxiredoxin 3)
- Prx5 (Peroxiredoxin 5)
- psidin (phagocyte signaling impaired)
- Pvf1 (PDGF- and VEGF-related factor 1)
- Pvr (PDGF- and VEGF-receptor related)
- Raf (Raf oncogene)
- Ras85D (Ras oncogene at 85D)
- Rbf (Retinoblastoma-family protein)
- RpL14 (Ribosomal protein L14)
- RpS3 (Ribosomal protein S3)
- RYBP (Ring and YY1 Binding Protein)
- sc (scute)
- sens (senseless)
- SkpA (SKP1-related A)
- slmb (supernumerary limbs)
- Sox15 (Sox box protein 15)
- spag (spaghetti)
- spi (spitz)
- spz (spatzle)
- spz5 (spatzle 5)
- syd (sunday driver)
- Tango9 (Transport and Golgi organization 9)
- TBPH (TAR DNA-binding protein-43 homolog)
- Tctp (Translationally controlled tumor protein)
- tefu (telomere fusion)
- Tie (Tie-like receptor tyrosine kinase)
- Tip60 (Tat interactive protein 60kDa)
- Ubc6 (Ubiquitin conjugating enzyme 6)
- Ubr3 (Ubr3 ubiquitin ligase)
- uri (unconventional prefoldin RPB5 interactor)
- Usp5 (Ubiquitin specific protease 5)
- vito (viriato)
- wrd (well-rounded)
- yki (yorkie)

GO term: negative regulation of programmed cell death
Any process that stops, prevents, or reduces the frequency, rate or extent of programmed cell death, cell death resulting from activation of endogenous cellular processes.
Identifier: GO:0043069
Synonyms: down regulation of programmed cell death; down-regulation of programmed cell death; downregulation of programmed cell death
Parent terms: is a regulation of programmed cell death; is a negative regulation of cellular process
Regulates: negatively regulates programmed cell death
Child terms with annotated genes: negative regulation of apoptotic process (125); negative regulation of retinal cell programmed cell death (7); negative regulation of programmed necrotic cell death (1)
